IGDCC4 (Homo sapiens): relations recorded in curated interaction databases

IGDCC4 interacts with ACVR2A (BioGRID) [PMID 33961781]; ADGRG2 (HPRD) [PMID 15174051]; ADRA1B (HPRD) [PMID 15174051]; AGA (HPRD) [PMID 15174051]; AHSG (HPRD) [PMID 15174051]; ALB (IntAct/BioGRID/HPRD) [PMID 15174051]; AMPD3 (HPRD) [PMID 15174051]; AP1M1 (HPRD) [PMID 15174051]; AP4E1 (HPRD) [PMID 15174051]; APOA1 (HPRD) [PMID 15174051]; APOA2 (HPRD) [PMID 15174051]; APOA4 (HPRD) [PMID 15174051]; APOC1 (HPRD) [PMID 15174051]; APOC2 (HPRD) [PMID 15174051]; APOC3 (HPRD) [PMID 15174051]; APOE (HPRD) [PMID 15174051]; ATM (HPRD) [PMID 15174051]; AXL (BioGRID) [PMID 33961781]; BBC3 (HPRD) [PMID 15174051]; BMPR1A (BioGRID) [PMID 33961781]; CABLES1 (HPRD) [PMID 15174051]; CAMTA1 (HPRD) [PMID 15174051]; CD9 (BioGRID) [PMID 33961781]; CDC45 (HPRD) [PMID 15174051]; CDCP1 (HPRD) [PMID 15174051].
IGDCC4 interacts with CDS1 (BioGRID) [PMID 33961781]; CDS2 (BioGRID) [PMID 33961781]; CEP44 (HPRD) [PMID 15174051]; CFB (HPRD) [PMID 15174051]; CFD (HPRD) [PMID 15174051]; CFH (HPRD) [PMID 15174051]; CHKB (HPRD) [PMID 15174051]; CLCA2 (HPRD) [PMID 15174051]; CNOT1 (HPRD) [PMID 15174051]; CRB1 (HPRD) [PMID 15174051]; CROT (HPRD) [PMID 15174051]; CST3 (HPRD) [PMID 15174051]; CTSL (HPRD) [PMID 15174051]; DCD (HPRD) [PMID 15174051]; DERL1 (HPRD) [PMID 15174051]; DGKG (HPRD) [PMID 15174051]; DICER1 (HPRD) [PMID 15174051]; DMD (HPRD) [PMID 15174051]; DMWD (BioGRID) [PMID 33961781]; DPY19L1 (BioGRID) [PMID 33961781]; DVL2 (BioGRID) [PMID 34299191]; ERBB2 (BioGRID) [PMID 33961781]; F2 (HPRD) [PMID 15174051]; F7 (HPRD) [PMID 15174051]; FAAP100 (BioGRID) [PMID 33961781].
IGDCC4 interacts with FGA (HPRD) [PMID 15174051]; FN1 (HPRD) [PMID 15174051]; GABBR1 (HPRD) [PMID 15174051]; GARIN5B (HPRD) [PMID 15174051]; GCN1 (HPRD) [PMID 15174051]; GDF11 (BioGRID) [PMID 33961781]; GFAP (HPRD) [PMID 15174051]; GJC2 (HPRD) [PMID 15174051]; GRAP2 (HPRD) [PMID 15174051]; GSN (HPRD) [PMID 15174051]; HCRTR2 (BioGRID) [PMID 33961781]; HP (HPRD) [PMID 15174051]; HPX (HPRD) [PMID 15174051]; IGHG1 (HPRD) [PMID 15174051]; IGKC (HPRD) [PMID 15174051]; IGSF8 (BioGRID) [PMID 33961781]; ITGA2 (HPRD) [PMID 15174051]; ITGB5 (HPRD) [PMID 15174051]; ITIH1 (HPRD) [PMID 15174051]; JARID2 (HPRD) [PMID 15174051]; KCNMA1 (HPRD) [PMID 15174051]; KLK3 (HPRD) [PMID 15174051]; KRT1 (HPRD) [PMID 15174051]; KRT10 (HPRD) [PMID 15174051]; KRT13 (HPRD) [PMID 15174051].
IGDCC4 interacts with KRT14 (HPRD) [PMID 15174051]; KRT16 (HPRD) [PMID 15174051]; KRT5 (HPRD) [PMID 15174051]; KRT6A (HPRD) [PMID 15174051]; KRT6B (HPRD) [PMID 15174051]; KRT9 (HPRD) [PMID 15174051]; LAT (HPRD) [PMID 15174051]; LDB3 (HPRD) [PMID 15174051]; LGALS1 (BioGRID) [PMID 33961781]; MAN1A1 (BioGRID) [PMID 33961781]; MIA2 (HPRD) [PMID 15174051]; MYADM (BioGRID) [PMID 33961781]; MYL4 (HPRD) [PMID 15174051]; NCOA3 (HPRD) [PMID 15174051]; NLRC4 (HPRD) [PMID 15174051]; NPHS1 (HPRD) [PMID 15174051]; OBSL1 (HPRD) [PMID 15174051]; OR2T6 (HPRD) [PMID 15174051]; OR3A2 (HPRD) [PMID 15174051]; OR8D2 (HPRD) [PMID 15174051]; PALB2 (HPRD) [PMID 15174051]; PCDH1 (HPRD) [PMID 15174051]; PCED1B (HPRD) [PMID 15174051]; PDE4B (HPRD) [PMID 15174051]; PDZRN4 (HPRD) [PMID 15174051].
IGDCC4 interacts with PEG3 (HPRD) [PMID 15174051]; PF4V1 (HPRD) [PMID 15174051]; PLA2G4F (HPRD) [PMID 15174051]; PLAG1 (HPRD) [PMID 15174051]; PLCD3 (BioGRID) [PMID 33961781]; PLEKHH3 (BioGRID) [PMID 33961781]; PLPP2 (BioGRID) [PMID 33961781]; POU6F2 (HPRD) [PMID 15174051]; PPBP (HPRD) [PMID 15174051]; PRG4 (HPRD) [PMID 15174051]; PRSS3 (HPRD) [PMID 15174051]; PTGFRN (BioGRID) [PMID 33961781]; QTRT2 (HPRD) [PMID 15174051]; RAET1E (IntAct/BioGRID) [PMID 28514442, 33961781]; RANBP2 (HPRD) [PMID 15174051]; RANBP3 (HPRD) [PMID 15174051]; RESF1 (HPRD) [PMID 15174051]; RHBDF2 (BioGRID) [PMID 33961781]; RHOBTB3 (BioGRID) [PMID 33961781]; RLF (HPRD) [PMID 15174051]; RYK (BioGRID) [PMID 33961781]; RYR2 (HPRD) [PMID 15174051]; SACS (HPRD) [PMID 15174051]; SCAF1 (HPRD) [PMID 15174051]; SCN5A (HPRD) [PMID 15174051].
IGDCC4 interacts with SEC61B (HPRD) [PMID 15174051]; SEMA6C (HPRD) [PMID 15174051]; SERPING1 (HPRD) [PMID 15174051]; SETX (HPRD) [PMID 15174051]; SGCE (BioGRID) [PMID 33961781]; SGO2 (HPRD) [PMID 15174051]; SH3BP5 (HPRD) [PMID 15174051]; SLA2 (HPRD) [PMID 15174051]; SLC1A5 (HPRD) [PMID 15174051]; SLC25A13 (HPRD) [PMID 15174051]; SLC39A10 (BioGRID) [PMID 33961781]; SLC9A8 (HPRD) [PMID 15174051]; SORBS3 (HPRD) [PMID 15174051]; SPAST (HPRD) [PMID 15174051]; SPATA31A7 (HPRD) [PMID 15174051]; ST13 (HPRD) [PMID 15174051]; ST7 (BioGRID) [PMID 33961781]; THRAP3 (HPRD) [PMID 15174051]; TIAM1 (HPRD) [PMID 15174051]; TLN2 (HPRD) [PMID 15174051]; TMEM115 (HPRD) [PMID 15174051]; TMEM30B (IntAct/BioGRID) [PMID 28514442, 33961781]; TRAPPC11 (HPRD) [PMID 15174051]; TSC22D1 (HPRD) [PMID 15174051]; TTN (HPRD) [PMID 15174051].
IGDCC4 interacts with TTPAL (HPRD) [PMID 15174051]; TTR (HPRD) [PMID 15174051]; USP12 (BioGRID) [PMID 33961781]; USP46 (BioGRID) [PMID 33961781]; WDR48 (BioGRID) [PMID 33961781]; ZNF232 (HPRD) [PMID 15174051]; ZNF292 (HPRD) [PMID 15174051].